smooth muscle tissue development
Xenopus laevis, Gene Ontology annotations

The process whose specific outcome is the progression of smooth muscle over time, from its formation to the mature structure.

Identifier: GO:0048745
Parent terms: is a muscle tissue development
Aspect: biological process
Evidence codes: IMP mutant phenotype; ISS sequence or structural similarity

Genes annotated directly (2):
- foxf1.S (forkhead box F1 S homeolog): acts upstream of or within, IMP PMID:15229177
- foxf1.L (forkhead box F1 L homeolog): acts upstream of or within, ISS
